Organism: Homo sapiens
Source: Gene Ontology annotations
Aspect: biological process
Evidence codes: IBA biological aspect of ancestor; IDA direct assay; IEA electronic annotation; IMP mutant phenotype; ISS sequence or structural similarity

Genes annotated directly (12):
- ABI3 (ABI family member 3): involved in, IMP PMID:21223585; IEA
- DAPK1 (death associated protein kinase 1): involved in, IMP PMID:30429596
- DLEC1 (DLEC1 cilia and flagella associated protein): involved in, IMP PMID:30429596
- KLF4 (KLF transcription factor 4): involved in, IMP PMID:30429596
- LAPTM5 (lysosomal protein transmembrane 5): involved in, IDA PMID:19787053
- PLK5 (polo like kinase 5 (inactive)): involved in, IDA PMID:21245385
- PRDX2 (peroxiredoxin 2): involved in, IMP PMID:30429596
- PRF1 (perforin 1): involved in, ISS; IBA; IEA
- RBMS3 (RNA binding motif single stranded interacting protein 3): involved in, IMP PMID:28409548
- RELA (RELA proto-oncogene, NF-kB subunit): involved in, IDA PMID:28362429
- SPI1 (Spi-1 proto-oncogene): involved in, IMP PMID:28362429; IMP PMID:28481873; IMP PMID:30429596
- TNFRSF10B (TNF receptor superfamily member 10b): involved in, IDA PMID:28362429

GO term: defense response to tumor cell
Reactions triggered in response to the presence of a tumor cell that act to protect the cell or organism.
Identifier: GO:0002357
Parent terms: is a response to tumor cell; is a defense response
